Organism: Mus musculus
Source: miEAA, GO Annotations indirect mature

microRNAs (17):
- mmu-let-7b-5p
- mmu-miR-132-3p
- mmu-miR-145a-5p
- mmu-miR-149-5p
- mmu-miR-1912-3p
- mmu-miR-1958
- mmu-miR-19b-3p
- mmu-miR-24-3p
- mmu-miR-301b-3p
- mmu-miR-30e-5p
- mmu-miR-340-5p
- mmu-miR-466d-5p
- mmu-miR-466i-5p
- mmu-miR-466k
- mmu-miR-466l-5p
- mmu-miR-5101
- mmu-miR-7b-5p

microRNA set: regulation of dopamine metabolic process (GO:0042053)
